DNA-binding transcription factor binding
Rattus norvegicus, Gene Ontology annotations

Binding to a DNA-binding transcription factor, a protein that interacts with a specific DNA sequence (sometimes referred to as a motif) within the regulatory region of a gene to modulate transcription.

Identifier: GO:0140297
Parent terms: is a transcription factor binding
Child terms with annotated genes: cAMP response element binding protein binding (10); bHLH transcription factor binding (39); RNA polymerase II-specific DNA-binding transcription factor binding (387)
Aspect: molecular function
Further genes annotated only to more specific terms: 350
Evidence codes: IBA biological aspect of ancestor; IDA direct assay; IEA electronic annotation; IPI physical interaction; ISO sequence orthology; ISS sequence or structural similarity; TAS traceable author statement

Genes annotated directly (35):
- Atf4 (activating transcription factor 4): enables, IPI with Runx2 PMID:18171674
- Irx5 (iroquois homeobox 5): enables, IPI with Irx3 PMID:18815185
- Ppara (peroxisome proliferator activated receptor alpha): enables, IPI with Cebpb PMID:15661831
- Syvn1 (synoviolin 1): enables, IPI with Atf6 PMID:20160352
- Nlrp3 (NLR family, pyrin domain containing 3): enables, IBA; IEA; ISO
- Zfp473 (zinc finger protein 473): enables, IPI with RGD:731438 PMID:12748187
- Ctbp1 (C-terminal binding protein 1): enables, IBA; ISO
- Gata4 (GATA binding protein 4): enables, IPI with Gata6 PMID:10330176
- Rps3l1 (ribosomal protein S3 like 1): enables, IEA
- Hdac2 (histone deacetylase 2): enables, IPI with Mecp2 PMID:24441681; IEA; ISO
- Map3k7 (mitogen activated protein kinase kinase kinase 7): enables, IPI with Ppara PMID:28821620
- Apbb1 (amyloid beta precursor protein binding family B member 1): enables, IPI with UniProtKB:Q12800 PMID:9685356
- Ctbp2 (C-terminal binding protein 2): enables, IBA
- Xpo1 (exportin 1): enables, IPI with Tp53 PMID:27013579
- Stat5b (signal transducer and activator of transcription 5B): enables, IPI with Stat3 PMID:16527988
- Tdg (thymine-DNA glycosylase): enables, IPI with Nkx2-1 PMID:11438542
- Hdac1 (histone deacetylase 1): enables, IPI with UniProtKB:D3ZJ19 PMID:18255031; IEA; ISO
- Ctcf (CCCTC-binding factor): enables, IDA PMID:15352122
- Rfc1 (replication factor C subunit 1): enables, IPI with Cebpa PMID:11356826
- Cebpa (CCAAT/enhancer binding protein alpha): enables, IPI with UniProtKB:Q01094 PMID:20176812; IPI with UniProtKB:Q14186 PMID:20176812; IPI with UniProtKB:Q14188 PMID:20176812; IEA
- Hdac11 (histone deacetylase 11): enables, IEA
- Dapk3 (death-associated protein kinase 3): enables, IPI with Cdc5l PMID:11884640
- Ep300 (EP300 lysine acetyltransferase): enables, IPI with Nfatc1 PMID:15117818; IPI with Hnf1a PMID:15598887; IEA; ISO
- Runx2 (RUNX family transcription factor 2): enables, IPI with Atf4 PMID:18171674; ISO
- Cebpb (CCAAT/enhancer binding protein beta): enables, IPI with Ppara PMID:15661831
- Crebbp (CREB binding lysine acetyltransferase): enables, IPI with Hnf1a PMID:15598887; IEA; ISO
- Rb1 (RB transcriptional corepressor 1): enables, ISS; IEA; ISO
- Rad21 (RAD21 cohesin complex component): enables, IPI with Pparg PMID:36538854
- Sox10 (SRY-box transcription factor 10): enables, IPI with RGD:733723 PMID:16582099; IPI with Pax3 PMID:16582099; IPI with UniProtKB:O35137 PMID:16582099; IPI with UniProtKB:P02831 PMID:16582099; 13 more
- Stat3 (signal transducer and activator of transcription 3): enables, IPI with Stat5b PMID:16527988; IEA; ISO
- Gata6 (GATA binding protein 6): enables, IPI with Gata4 PMID:10330176; ISO
- Hdac7 (histone deacetylase 7): enables, TAS PMID:12711221; ISO
- Hdac1l (histone deacetylase 1-like): enables, IEA
- Wfs1 (wolframin ER transmembrane glycoprotein): enables, IPI with Atf6 (part of negative regulation of transcription by RNA polymerase II) PMID:20160352
- Cebpg (CCAAT/enhancer binding protein gamma): enables, ISO; ISS PMID:7665092

Genes annotated directly: enables, ISO (105):
- Dgkq (diacylglycerol kinase, theta)
- Mettl23 (methyltransferase 23, arginine)
- Hoxa7 (homeobox A7)
- Sirt1 (sirtuin 1)
- Chchd2l3 (coiled-coil-helix-coiled-coil-helix domain containing protein 2-like 3)
- Gmnn (geminin, DNA replication inhibitor)
- Lyar (Ly1 antibody reactive)
- Nek6 (NIMA-related kinase 6)
- Sry (sex determining region Y)
- Rela (RELA proto-oncogene, NF-kB subunit)
- Cggbp1 (CGG triplet repeat binding protein 1)
- Klf1 (KLF transcription factor 1)
- Kdm1a (lysine demethylase 1A)
- Ets1 (ETS proto-oncogene 1, transcription factor)
- Hdac9 (histone deacetylase 9)
- Bmal1 (basic helix-loop-helix ARNT like 1)
- Bcl2 (BCL2, apoptosis regulator)
- Foxc1 (forkhead box C1)
- Zbtb49 (zinc finger and BTB domain containing 49)
- Per2 (period circadian regulator 2)
- Twist1 (twist family bHLH transcription factor 1)
- Rps6ka1 (ribosomal protein S6 kinase A1)
- Satb1 (SATB homeobox 1)
- Ciita (class II, major histocompatibility complex, transactivator)
- Bcor (BCL6 co-repressor)
- Hmgb1 (high mobility group box 1)
- Bcl3 (BCL3, transcription coactivator)
- Mapk3 (mitogen activated protein kinase 3)
- Nucks1 (nuclear casein kinase and cyclin-dependent kinase substrate 1)
- Yy1 (YY1 transcription factor)
- Myocd (myocardin)
- Ywhaz (tyrosine 3-monooxygenase/tryptophan 5-monooxygenase activation protein, zeta)
- Eef1d (eukaryotic translation elongation factor 1 delta)
- Parp10 (poly (ADP-ribose) polymerase family, member 10)
- Prdm5 (PR/SET domain 5)
- Chchd2l2 (coiled-coil-helix-coiled-coil-helix domain containing protein 2-like 2)
- Pbx2 (PBX homeobox 2)
- Hmgb2l1 (high mobility group box 2-like 1)
- Hcfc1 (host cell factor C1)
- Mdfi (MyoD family inhibitor)
- Grhl2 (grainyhead-like transcription factor 2)
- Dhrs7b (dehydrogenase/reductase 7B)
- Vhl (von Hippel-Lindau tumor suppressor)
- Kpna2l1 (karyopherin subunit alpha 2 like 1)
- Kpna2 (karyopherin subunit alpha 2)
- Hmgb2l2 (high mobility group box 2 like 2)
- Pasd1 (PAS domain containing repressor 1)
- Ctnnb1 (catenin beta 1)
- Zfp516 (zinc finger protein 516)
- Cnot7 (CCR4-NOT transcription complex, subunit 7)
- Ptma (prothymosin alpha)
- Lmo4 (LIM domain only 4)
- Nfatc1 (nuclear factor of activated T-cells 1)
- Dnaja3 (DnaJ heat shock protein family (Hsp40) member A3)
- Yap1 (Yes1 associated transcriptional regulator)
- Hdac4 (histone deacetylase 4)
- Smad2 (SMAD family member 2)
- Hhex (hematopoietically expressed homeobox)
- Ccnt1 (cyclin T1)
- Nkx3-1 (NK3 homeobox 1)
- Pura (purine rich element binding protein A)
- Taf9 (TATA-box binding protein associated factor 9)
- Psip1 (PC4 and SRSF1 interacting protein 1)
- Kat5 (lysine acetyltransferase 5)
- Mef2d (myocyte enhancer factor 2D)
- Pou5f1 (POU class 5 homeobox 1)
- Cbx5 (chromobox 5)
- Per1 (period circadian regulator 1)
- Npm1 (nucleophosmin 1)
- Sry3b2 (sex-determining region Y protein 3B2)
- Cbx3 (chromobox 3)
- Tfdp1 (transcription factor Dp-1)
- Zbtb7a (zinc finger and BTB domain containing 7A)
- Pparg (peroxisome proliferator-activated receptor gamma)
- Tpt1 (tumor protein, translationally-controlled 1)
- Runx1 (RUNX family transcription factor 1)
- Pbxip1 (PBX homeobox interacting protein 1)
- Cxxc5l1 (CXXC finger protein 5 like 1)
- Cdkn2a (cyclin-dependent kinase inhibitor 2A)
- Bcl11a (BCL11 transcription factor A)
- Nfyb (nuclear transcription factor Y subunit beta)
- Tpt1l3 (tumor protein, translationally-controlled 1 like 3)
- Tp73 (tumor protein p73)
- Tle1 (TLE family member 1, transcriptional corepressor)
- Rps3 (ribosomal protein S3)
- Hmgb2 (high mobility group box 2)
- Max (MYC associated transcriptional regulator X)
- Chchd2 (coiled-coil-helix-coiled-coil-helix domain containing 2)
- Mef2c (myocyte enhancer factor 2C)
- Cry1 (cryptochrome circadian regulator 1)
- Tle4 (TLE family member 4, transcriptional corepressor)
- Sox2 (SRY-box transcription factor 2)
- Mlxipl (MLX interacting protein-like)
- Tbp (TATA box binding protein)
- Myc (MYC proto-oncogene, bHLH transcription factor)
- Mavs (mitochondrial antiviral signaling protein)
- Nlk (nemo like kinase)
- Rbpj (recombination signal binding protein for immunoglobulin kappa J region)
- Tpt1l2 (tumor protein, translationally-controlled 1 like 2)
- Nfia (nuclear factor I/A)
- Pitx2 (paired-like homeodomain 2)
- Sirt2 (sirtuin 2)
- Sri (sorcin)
- Tcf3 (transcription factor 3)
- Stat5a (signal transducer and activator of transcription 5A)

Genes annotated directly: enables, IEA; ISO (49):
- Dazap2 (DAZ associated protein 2)
- Foxo4 (forkhead box O4)
- Tbx2 (T-box transcription factor 2)
- Carm1 (coactivator-associated arginine methyltransferase 1)
- Srf (serum response factor)
- Zfp703 (zinc finger protein 703)
- Zfp653 (zinc finger protein 653)
- Sost (sclerostin)
- E2f1 (E2F transcription factor 1)
- Flna (filamin A)
- Noc2l (NOC2-like nucleolar associated transcriptional repressor)
- Hdac5 (histone deacetylase 5)
- Sox8 (SRY-box transcription factor 8)
- Taf7 (TATA-box binding protein associated factor 7)
- Bcl6 (BCL6, transcription repressor)
- Tcf12 (transcription factor 12)
- Ski (Ski proto-oncogene)
- Sdr16c5 (short chain dehydrogenase/reductase family 16C, member 5)
- Runx1t1 (RUNX1 partner transcriptional co-repressor 1)
- Grhl1 (grainyhead-like transcription factor 1)
- Foxh1 (forkhead box H1)
- Atoh8 (atonal bHLH transcription factor 8)
- Chd4 (chromodomain helicase DNA binding protein 4)
- Spi1 (Spi-1 proto-oncogene)
- Naaa (N-acylethanolamine acid amidase)
- Smad3 (SMAD family member 3)
- Ddx20 (DEAD-box helicase 20)
- Psmc5 (proteasome 26S subunit, ATPase 5)
- Hoxc13 (homeobox C13)
- Taf12 (TATA-box binding protein associated factor 12)
- Mdfic (MyoD family inhibitor domain containing)
- Pbx1 (PBX homeobox 1)
- Ascl5 (achaete-scute family bHLH transcription factor 5)
- Txlng (taxilin gamma)
- Med1 (mediator complex subunit 1)
- Prdm16 (PR/SET domain 16)
- Ldb1 (LIM domain binding 1)
- Ebf4 (EBF transcription factor 4)
- Kat2a (lysine acetyltransferase 2A)
- Smarcd3 (SWI/SNF related BAF chromatin remodeling complex subunit D3)
- Dhx33 (DEAH-box helicase 33)
- Trim6 (tripartite motif containing 6)
- Gtf2b (general transcription factor IIB)
- Zbtb17 (zinc finger and BTB domain containing 17)
- Pias1 (protein inhibitor of activated STAT, 1)
- Kat6a (lysine acetyltransferase 6A)
- Kat2b (lysine acetyltransferase 2B)
- Cenpf (centromere protein F)
- Ints13 (integrator complex subunit 13)

Genes annotated directly: enables, ISS; ISO (7):
Purb, Mef2a, Park7, Cxxc5, Eif4e, Nbn, Rbfox2
